BPTF (bromodomain PHD finger transcription factor)
Homo sapiens, ChEA3 tissue library, circulatory

Content: genes co-expressed with the factor in samples of this tissue

Co-expressed genes (300):
PHIP, NIPBL, BAZ2B, NCOR1, SCAF11, ITSN2, ATRX, BRD10, TUT4, ZFP14, ZBTB44, KMT2A, ZNF33A, MLLT10, USF3, ATF7IP, FCHO2, ANKHD1, SYNE2, RSF1, PCM1, SOS1, UBN2, ZNF445, KMT2C,
HMBOX1, DDX17, NSD3, CFLAR, ARID2, ZNF791, AKAP9, FOXN3, SECISBP2, ZNF347, AAK1, PUM2, NFAT5, AGO3, SHPRH, ZNF83, ZNF638, NCBP3, AK9, ARID1B, CEP350, ROCK1, PIAS1, RNPC3, LATS1,
ZNF708, NPAT, SGK3, SMARCA2, ARHGEF6, USP49, ATOSA, ELF2, CCDC88A, SETD2, RPS6KA5, ANKRD26, ATAD2B, POGZ, MED13L, ZNF280D, ZNF107, ZNF506, PNISR, SOS2, FRA10AC1, ASH1L, KANSL1L, N4BP2L2, LRRC37B,
INO80D, SMG1, RP11-124L9.2, MED28, MBTD1, ZNF678, RBM33, MBD5, ZBTB37, HOOK3, XRN1, KAT6B, TRIP11, AFF1, CENPC, NPIPB4, BDP1, LRRC37BP1, CD302, ZNF43, RALGAPA1, EFCAB13, RBL2, LYST, WNK1,
RFX3, ZNF283, CCDC125, UBXN7, QKI, C2CD3, BOD1L1, NKTR, NR2C2, ZNF141, MAK, GATAD1, RCOR3, TRIM33, REV3L, LRIG2, KLF8, USP34, ARHGAP26, GUSBP3, CLK4, AC024560.3, LRCH3, POLR1HASP, RP11-308D16.2,
MTO1, FAM135A, ARL17A, HELB, RP11-22B10.3, CRLF3, STK33, ZNF91, SPDYE16, PROX1, RP11-33B1.1, SREK1, ZC3H6, GPATCH2L, PRRC2C, CNTLN, ICE2, MYO15B, LCORL, KAT2B, ZMYM2, PHC3, N4BP2, OLA1P3, GOLGA4,
CYB5R4, ZNF431, TTBK2, ZNF37A, ZFYVE16, ZNF546, APOL4, SENP6, ZNF37BP, CAPN7, MYORG, RASEF, TIGD1, UNC80, PPIP5K2, HELZ, BMS1P1, CHD9, RP11-1023L17.1, ZNF518A, CYB5R5, RBM26, DNAJB14, DICER1, NAA16,
ZC3H11A, ZNF782, NHLRC2, AC008072.1, CPLANE1, ATXN7, GAB3, ZNF292, CREBRF, GALR1, OPHN1, CCDC66, LDLRAD4, POU2F1, DMTF1, KRABD5, ZNF136, NFX1, DENND4A, DBT, RP11-147L13.7, FNTA, SNX13, AKR1B15, TTC34,
ZNF440, TASOR, ABI2, PHF20L1, NPIPB5, ZNF808, STARD9, C4orf36, FGF13, ARID4A, LINC02898, MSI2, TTC7B, EPM2AIP1, GOLGA2P5, HIPK3, ZNF615, DHX36, PFN1P2, SPDYE1, CELF2, VPS13C, TAF1, CTD-2554C21.2, BCLAF1,
CCDC30, PLEKHA1, RPAP2, NAIP, BCL2, FAM241A, ZNF562, ABCA5, CARINH, EYS, BLOC1S6, KLRD1, DELEC1, CCSER2, ERVW-1, CLASP2, ZNF644, WAC, KANSL1, JAK2, SPATA6L, XIAP, NEMF, ANKLE1, ZNF529,
CDKL5, ZNF254, TRDMT1, RBM41, RP11-153M7.3, KAT6A, PDE7A, POLK, SCAI, IGFL4, ZNF814, TMC2, ZNF670-ZNF695, AL136097.1, ZNF233, KALRN, PHF3, MTRFR, CNKSR3, C4BPB, EPC2, SBF2, CCDC7, PARP15, SPEF2,
PDS5B, GABPB2, WASH5P, DPY19L2P2, AC073333.1, KIAA2012, CBLB, SCLT1, KDM7A, ZNF154, TRIM52, LNPEP, SLF2, LCOR, AEBP2, SETDB2, UTS2B, SOX5, EPB41L4A, ZNF519, ANKRD36BP2, CTDSPL2, FAM47E, DISC1, B4GALNT2
